negative regulation of cellular senescence (GO:2000773)
Homo sapiens, miEAA, GO Annotations mature

microRNAs (3):
hsa-miR-17-3p, hsa-miR-543, hsa-miR-590-3p
